Gene list: GOBP_TYPE_II_INTERFERON_PRODUCTION
Species: Homo sapiens
Database: MSigDB 2026.2.Hs, GO biological process
Description: type II interferon production
Exact source: GO:0032609

Members (117):
- APP (amyloid beta precursor protein)
- ARID5A (AT-rich interaction domain 5A)
- AXL (AXL receptor tyrosine kinase)
- BTN3A1 (butyrophilin subfamily 3 member A1)
- BTN3A2 (butyrophilin subfamily 3 member A2)
- C1QBP (complement C1q binding protein)
- CCR2 (C-C motif chemokine receptor 2)
- CCR7 (C-C motif chemokine receptor 7)
- CD14 (CD14 molecule)
- CD160 (CD160 molecule)
- CD2 (CD2 molecule)
- CD244 (CD244 molecule)
- CD274 (CD274 molecule)
- CD276 (CD276 molecule)
- CD47 (CD47 molecule)
- CEBPG (CCAAT enhancer binding protein gamma)
- CLEC7A (C-type lectin domain containing 7A)
- CR1 (complement C3b/C4b receptor 1 (Knops blood group))
- CRTAM (cytotoxic and regulatory T cell molecule)
- CYRIB (CYFIP related Rac1 interactor B)
- DDIT3 (DNA damage inducible transcript 3)
- EBI3 (Epstein-Barr virus induced 3)
- F2RL1 (F2R like trypsin receptor 1)
- FADD (Fas associated via death domain)
- FOXP3 (forkhead box P3)
- FZD5 (frizzled class receptor 5)
- GAS6 (growth arrest specific 6)
- HAVCR2 (hepatitis A virus cellular receptor 2)
- HLA-A (major histocompatibility complex, class I, A)
- HLA-DPA1 (major histocompatibility complex, class II, DP alpha 1)
- HLA-DPB1 (major histocompatibility complex, class II, DP beta 1)
- HLA-DRB1 (major histocompatibility complex, class II, DR beta 1)
- HMGB1 (high mobility group box 1)
- HMHB1 (histocompatibility minor HB-1)
- HMSD (histocompatibility minor serpin domain containing)
- HSPD1 (heat shock protein family D (Hsp60) member 1)
- IFNL1 (interferon lambda 1)
- IL12A (interleukin 12A)
- IL12B (interleukin 12B)
- IL12RB1 (interleukin 12 receptor subunit beta 1)
- IL12RB2 (interleukin 12 receptor subunit beta 2)
- IL18 (interleukin 18)
- IL18R1 (interleukin 18 receptor 1)
- IL18RAP (interleukin 18 receptor accessory protein)
- IL19 (interleukin 19)
- IL1B (interleukin 1 beta)
- IL1R1 (interleukin 1 receptor type 1)
- IL20RA (interleukin 20 receptor subunit alpha)
- IL20RB (interleukin 20 receptor subunit beta)
- IL21 (interleukin 21)
- IL23A (interleukin 23 subunit alpha)
- IL23R (interleukin 23 receptor)
- IL27 (interleukin 27)
- IL33 (interleukin 33)
- IL33R (interleukin 33 receptor)
- IL36RN (interleukin 36 receptor antagonist)
- INHA (inhibin subunit alpha)
- INHBA (inhibin subunit beta A)
- IRGM (immunity related GTPase M)
- ISG15 (ISG15 ubiquitin like modifier)
- ISL1 (ISL LIM homeobox 1)
- LAPTM5 (lysosomal protein transmembrane 5)
- LGALS9 (galectin 9)
- LGALS9B (galectin 9B)
- LGALS9C (galectin 9C)
- LILRB1 (leukocyte immunoglobulin like receptor B1)
- LILRB4 (leukocyte immunoglobulin like receptor B4)
- MIR24-1 (microRNA 24-1)
- MIR708 (microRNA 708)
- NR1H4 (nuclear receptor subfamily 1 group H member 4)
- PDCD1LG2 (programmed cell death 1 ligand 2)
- PDE4B (phosphodiesterase 4B)
- PDE4D (phosphodiesterase 4D)
- PRNP (prion protein (Kanno blood group))
- PSMA1 (proteasome 20S subunit alpha 1)
- PSMA2 (proteasome 20S subunit alpha 2)
- PSMA3 (proteasome 20S subunit alpha 3)
- PSMA4 (proteasome 20S subunit alpha 4)
- PSMA5 (proteasome 20S subunit alpha 5)
- PSMA6 (proteasome 20S subunit alpha 6)
- PSMA7 (proteasome 20S subunit alpha 7)
- PSMB1 (proteasome 20S subunit beta 1)
- PSMB10 (proteasome 20S subunit beta 10)
- PSMB2 (proteasome 20S subunit beta 2)
- PSMB3 (proteasome 20S subunit beta 3)
- PSMB4 (proteasome 20S subunit beta 4)
- PSMB8 (proteasome 20S subunit beta 8)
- PSMB9 (proteasome 20S subunit beta 9)
- PTPN22 (protein tyrosine phosphatase non-receptor type 22)
- PYCARD (PYD and CARD domain containing)
- RARA (retinoic acid receptor alpha)
- RIPK3 (receptor interacting serine/threonine kinase 3)
- SCRIB (scribble planar cell polarity protein)
- SIRPA (signal regulatory protein alpha)
- SLAMF1 (signaling lymphocytic activation molecule family member 1)
- SLAMF6 (SLAM family member 6)
- SLC11A1 (solute carrier family 11 member 1)
- SLC7A5 (solute carrier family 7 member 5)
- TLR3 (toll like receptor 3)
- TLR4 (toll like receptor 4)
- TLR7 (toll like receptor 7)
- TLR8 (toll like receptor 8)
- TLR9 (toll like receptor 9)
- TNFRSF14 (TNF receptor superfamily member 14)
- TNFSF14 (TNF superfamily member 14)
- TNFSF4 (TNF superfamily member 4)
- TXK (TXK tyrosine kinase)
- UBA5 (ubiquitin like modifier activating enzyme 5)
- UFC1 (ubiquitin-fold modifier conjugating enzyme 1)
- UFSP2 (UFM1 specific peptidase 2)
- VSIR (V-set immunoregulatory receptor)
- WNT5A (Wnt family member 5A)
- XCL1 (X-C motif chemokine ligand 1)
- ZC3H12A (zinc finger CCCH-type containing 12A)
- ZFPM1 (zinc finger protein, FOG family member 1)
- ZNF683 (zinc finger protein 683)
- ZP3 (zona pellucida glycoprotein 3)
